GO term: cAMP-dependent protein kinase regulator activity
Species: Schizosaccharomyces pombe
Database: Gene Ontology annotations
Description: Modulation of the activity of the enzyme cAMP-dependent protein kinase.
Identifier: GO:0008603
Synonyms: 3',5' cAMP-dependent protein kinase regulator activity; 3',5'-cAMP-dependent protein kinase regulator activity; adenosine 3',5'-cyclophosphate-dependent protein kinase regulator activity; cyclic AMP-dependent protein kinase regulator activity
Parent terms: is a protein kinase regulator activity
Child terms with annotated genes: cAMP-dependent protein kinase inhibitor activity (1)
Aspect: molecular function
Evidence codes: IEA electronic annotation

Genes annotated directly (1):
- cgs1 (cAMP-dependent protein kinase regulatory subunit Cgs1): enables, IEA
